# fructose-1,6-bisphosphatase deficiency

Organism: Drosophila melanogaster
Source: Alliance of Genome Resources disease annotations
Evidence codes: IEA electronic annotation

A carbohydrate metabolic disorder that has material basis in a deficiency of fructose-1,6-bisphosphatase resulting in hypoglycemia and metabolic acidosis on fasting due to insufficient fructose bisphosphatase for gluconeogenesis.

Associated genes (1):
- fbp (fructose-1,6-bisphosphatase): implicated via orthology, IEA based on FBP1 (Hsa)

Identifier: DOID:5204
Synonyms: autosomal recessive fructose 1,6-diphosphatase deficiency; Baker-Winegrad disease; FBP1D; fructose-1,6-bisphosphatase deficiencies; fructose-1,6-diphosphatase deficiencies; fructose-1,6-diphosphatase deficiency
Parent terms: is a carbohydrate metabolic disorder; is a Fructose Metabolism, Inborn Errors
